Organism: Homo sapiens
Source: miEAA, miRTarBase mature

microRNAs (1):
hsa-miR-335-5p

microRNA set: SLC22A16
